Organism: Macaca mulatta
Source: Gene Ontology annotations
Aspect: cellular component
Evidence codes: IBA biological aspect of ancestor; IEA electronic annotation

Genes annotated directly (2):
- MBD5 (methyl-CpG binding domain protein 5): is active in, IBA
- MBD6 (methyl-CpG binding domain protein 6): is active in, IBA | located in, IEA

Genes annotated directly: located in, IEA (10):
SOX30, CBX1, OIP5, TRIM66, AURKB, SCMH1, CBX5, ESCO2, CDCA8, SALL1

Further genes annotated to more specific terms (2):
- PIWIL2 (piwi like RNA-mediated gene silencing 2)
- TINF2 (TERF1 interacting nuclear factor 2)

GO term: chromocenter
A region in which centric, heterochromatic portions from more than one chromosomes form a compact structure.
Identifier: GO:0010369
Parent terms: is a intracellular membraneless organelle
Child terms with annotated genes: perinucleolar chromocenter (2)
